Set: tumorogenesis
Species: Homo sapiens
Database: Harmonizome dataset GeneRIF Biological Term Annotations
Set type: biological term
Association: gene-biological term associations from literature-supported statements describing functions of genes
Measurement: association by literature curation

Genes (26):
- CCND1 (cyclin D1)
- NEUROD1 (neuronal differentiation 1)
- STAT3 (signal transducer and activator of transcription 3)
- HIF1A (hypoxia inducible factor 1 subunit alpha)
- RB1 (RB transcriptional corepressor 1)
- TP53 (tumor protein p53)
- LNX1 (ligand of numb-protein X 1)
- TP73 (tumor protein p73)
- TIMP3 (TIMP metallopeptidase inhibitor 3)
- AKR1B10 (aldo-keto reductase family 1 member B10)
- CDKN2D (cyclin dependent kinase inhibitor 2D)
- FN1 (fibronectin 1)
- CDKN2A (cyclin dependent kinase inhibitor 2A)
- IGFBP3 (insulin like growth factor binding protein 3)
- DAPK1 (death associated protein kinase 1)
- MRGBP (MRG domain binding protein)
- CREB1 (cAMP responsive element binding protein 1)
- LEP (leptin)
- PLK1 (polo like kinase 1)
- FGFR2 (fibroblast growth factor receptor 2)
- THOC1 (THO complex subunit 1)
- ALYREF (Aly/REF export factor)
- KRAS (KRas proto-oncogene, GTPase)
- CCNE1 (cyclin E1)
- CDKN2C (cyclin dependent kinase inhibitor 2C)
- BMI1 (BMI1 proto-oncogene, polycomb ring finger)
